negative regulation of establishment of T cell polarity (GO:1903904)
Mus musculus, miEAA, GO Annotations indirect mature

microRNAs (11):
mmu-miR-10b-5p, mmu-miR-290a-5p, mmu-miR-532-5p, mmu-miR-298-5p, mmu-miR-709, mmu-miR-339-5p, mmu-miR-292a-5p, mmu-miR-511-5p, mmu-miR-3079-5p, mmu-miR-10a-5p, mmu-miR-706
